Organism: Sus scrofa
Source: Gene Ontology annotations
Aspect: molecular function
Evidence codes: IBA biological aspect of ancestor; IEA electronic annotation

Genes annotated directly: enables, IEA; IBA (5):
- TOP3A (DNA topoisomerase III alpha)
- TOP1MT (DNA topoisomerase I mitochondrial)
- TOP3B (DNA topoisomerase III beta)
- TOP1 (DNA topoisomerase I)
- A0A8W4F7R9

GO term: DNA topoisomerase type I (single strand cut, ATP-independent) activity
Catalysis of a DNA topological transformation by transiently cleaving one DNA strand at a time to allow passage of another strand; changes the linking number by +1 per catalytic cycle.
Identifier: GO:0003917
Synonyms: type I DNA topoisomerase activity; type I topoisomerase activity
Parent terms: is a DNA topoisomerase activity
